# cytosolic tRNA wobble base thiouridylase complex

Organism: Canis lupus familiaris
Source: Gene Ontology annotations
Aspect: cellular component
Evidence codes: IBA biological aspect of ancestor

A complex of two proteins involved in the thiolation of uridine 34 (U34) of tRNAs decoding two-family box triplets.

Genes annotated directly (2):
- A0A8I3MW03: part of, IBA
- CTU1 (cytosolic thiouridylase subunit 1): part of, IBA

Identifier: GO:0002144
Parent terms: is a intracellular protein-containing complex; is a sulfurtransferase complex
